GO term: gap junction hemi-channel activity
Species: Gallus gallus
Database: Gene Ontology annotations
Description: A wide pore channel activity that enables the transport of a solute across a membrane via a gap junction hemi-channel. Two gap junction hemi-channels coupled together form a complete gap junction.
Identifier: GO:0055077
Synonyms: connexon channel activity
Parent terms: is a wide pore channel activity; part of gap junction channel activity
Aspect: molecular function
Evidence codes: IEA electronic annotation; ISS sequence or structural similarity

Genes annotated directly (4):
- GJA1 (gap junction protein alpha 1): enables, IEA; ISS
- GJA3 (gap junction protein alpha 3): enables, ISS; IEA
- GJA5 (gap junction protein alpha 5): enables, IEA
- PANX3 (pannexin 3): enables, IEA
